Gene set: map3k10
Organism: Homo sapiens
Source: Harmonizome dataset GeneRIF Biological Term Annotations
Set type: biological term
Association: gene-biological term associations from literature-supported statements describing functions of genes
Measurement: association by literature curation
mitogen-activated protein kinase kinase kinase 10. The protein encoded by this gene is a member of the serine/threonine kinase family. This kinase has been shown to activate MAPK8/JNK and MKK4/SEK1, and this kinase itself can be phoshorylated, and thus activated by JNK kinases. This kinase functions preferentially on the JNK signaling pathway, and is reported to be involved in nerve growth factor (NGF) induced neuronal apoptosis. [provided by RefSeq, Jul 2008] (NCBI Entrez Gene Database, 4294)

Genes (3):
- GLI1 (GLI family zinc finger 1)
- MAP3K10 (mitogen-activated protein kinase kinase kinase 10)
- GLI2 (GLI family zinc finger 2)
